Organism: Homo sapiens
Source: DisGeNET, all sources
Class: Mental or Behavioral Dysfunction

Score below 0.1, mostly text-mined (7):
OPRM1, EMSLR, IL4, PNPLA6, CHPT1, MCOLN1, DHDDS

Disease: Opioid Overdose
UMLS: C4735570
